16273092-TableS1c
Homo sapiens, Harmonizome dataset GeneSigDB Published Gene Signatures

Study: PMID:16273092
Link: http://genesigdb.org/genesigdb/signaturedetail.jsp?signatureId=16273092-TableS1c
Set type: PubMedID
Association: gene-PubMedID associations by PubMedID of publication reporting gene signature
Measurement: association by data aggregation

Genes (257):
FLNB, ZKSCAN8, NIPAL1, CALM2, CCNA1, TMEM45B, MXD1, CD274, SRRM2, STAG3L3, HMGN3, ITGA2, MCL1, ODC1, NOLC1, RRP9, ABCA1, CXCL2, SLC2A3, DNAJC6, RNF152, ATP2B1, MFAP2, PIAS1, SLC9A1,
IL13RA2, CYREN, BCL6, TIMP1, RAPH1, CLCF1, SMURF2, COL27A1, FGFR2, PLAUR, EREG, PLXNA2, ULBP2, PALMD, IL1A, GLTP, KCNN4, CASP1, KANK4, DENND2B, CCL20, SERPINB1, DLST, EGR1, HPSE,
DLL1, LDLR, TFPI2, CDCP1, TENT5B, MBOAT2, IRX2, B4GALT1, NFKBIZ, DENND2C, KLF5, PTX3, FOS, ADAMTS15, ACOT7, GDF15, CXCL5, UAP1, CSNK1E, MAST4, FOSL1, VEGFA, SESN2, KCNK1, LRRFIP1,
TNFRSF10B, MALL, FN1, FBXO9, PPBP, SLC6A15, CASP2, H2AC6, SDC1, MYDGF, KLF6, SNORD112, BMAL2, PPIF, MYD88, NFIB, CAPZA1, FAM110C, GPAT3, TOR1AIP1, CHST11, SACK1A, FOXQ1, DUSP5, MED25,
ELOVL7, PHACTR4, RUNX1, PNPLA8, FLRT3, ARHGEF9, MID1, CXCL1, ADRB2, IER2, AHNAK2, TOB1, GAS1, PTPRE, SREK1IP1, ADAM8, MTPAP, EPHA4, TRIB1, DUSP4, TTC8, PNMA2, EHD1, SLC25A37, CD55,
GJB3, TBX3, ANGPTL4, H1-4, PDGFA, GLCCI1, MDH1, SESN3, PHLDA2, TNRC6B, DDX17, CYP2R1, C2CD5, KMT2C, NAMPTP1, MAP7D1, STX1A, S100A6, C6orf141, TPM1, HRAS, LATS1, HK2, TOP1, MFSD2A,
TSC22D1, TNFRSF10A, DUSP6, SERPINB3, TMEM154, IER3, PTGS2, SOCS1, SEMA4C, CXCL3, ZFP36, TUBA4A, MAP1LC3B, GJB5, TNS4, CCNL1, LRP8, TGFA, LPAR2, KDM6B, SAT1, LIF, NT5E, SFN, LRAT,
PPP1R15A, MBNL2, TRIM22, SLC20A1, ADAMTS5, NDRG1, PTHLH, FERMT1, DUSP1, SDC4, FGFBP1, TCF7L2, COL12A1, XIST, EPHA2, HNRNPH1, ARHGAP27, CYP1B1, TNFRSF12A, LRIG3, ARG2, ZNF608, NAV3, PRNP, PNLIPRP3,
BMP2, PIK3CD, PHLDA1, ITPRIP, LHFPL2, JUNB, ZNF273, SERPINB2, LYN, UPP1, IL1B, LRRC8C, MTCL1, CXCL8, SKP2, HOXC6, KDM7A, MAP1LC3B2, AKAP12, B3GNT5, MTUS1, TNRC6A, ARHGAP25, SH2D5, GRHL2,
HBEGF, SPRY4, TMTC3, MRGPRX3, TIA1, SERPINB5, ELK3, OXSR1, ITPR3, SMTN, SLC16A3, CALU, VANGL2, CYP27B1, CSNK1D, INPP1, SAMD8, PVR, PI3, TGFB2, MMP14, ZNF827, SYNE3, PIM1, IL11,
LGALS8, GK, ZBED2, G0S2, GTPBP2, EFNB1, SEMA4B
